Gene set: Cytoplasmic Ribosomal Proteins WP540
Species: Caenorhabditis elegans
Database: WormEnrichr library WikiPathways 2018
Set type: genes taking part in a curated pathway

Genes (61):
fau-1, mrpl-19, rpl-10a, rpl-10L, rpl-11.1, rpl-13, rpl-13A, rpl-14, rpl-15, rpl-17, rpl-18, rpl-22, rpl-23, rpl-23A.1, rpl-24, rpl-26, rpl-27, rpl-3, rpl-30, rpl-31, rpl-32, rpl-34, rpl-35, rpl-35A, rpl-37A,
rpl-38, rpl-4, rpl-5, rpl-6, rpl-7A, rpl-8, rpl-9, rplp-0, rplp-1, rplp-2.1, rps-10, rps-11, rps-12, rps-13, rps-14, rps-15, rps-16, rps-17, rps-18, rps-2, rps-20, rps-21, rps-23, rps-24, rps-29,
rps-3, rps-3A, rps-4, rps-5, rps-6, rps-8, rps-9, rpsa-1, rskn-1, rsks-1, ubq-2
